# defense response to symbiont

Organism: Homo sapiens
Source: Harmonizome dataset GO Biological Process Annotations 2023
Set type: biological process
Association: gene-biological process associations from curated gene annotations
Measurement: association by literature curation

Genes (149):
ABCC9, ACOD1, AGBL4, AGBL5, AICDA, AIM2, APOBEC3A, APOBEC3B, APOBEC3C, APOBEC3D, APOBEC3F, APOBEC3G, APOBEC3H, ATG7, AZI2, AZU1, BCL2, BCL2L1, BNIP3, BNIP3L, BPIFA1, BST2, CARD8, CASP1, CD207,
CD40, CGAS, CNOT7, DDIT4, DDX56, DDX60, DDX60L, DHX15, EIF2AK2, EXOSC4, EXOSC5, F2RL1, FADD, FCN3, G3BP1, GARIN5A, GBP2, GBP5, GBP7, IFI16, IFI27, IFI44L, IFI6, IFIH1, IFIT1,
IFIT1B, IFIT2, IFIT3, IFIT5, IFITM1, IFITM2, IFITM3, IFNA2, IFNAR2, IFNB1, IFNE, IFNL1, IFNL2, IFNL3, IFNL4, IFNLR1, IGF2BP1, IKBKE, IL21, IL6, IRF1, IRF2, IRF3, IRF7, ISG15,
ISG20, LILRB1, LYST, MAP3K14, MAVS, MICA, MLKL, MOV10, MX1, MX2, MYD88, NCBP1, NCBP3, NDUFAF4, NLRC5, NLRP1, NLRP6, NLRP9, NT5C3A, OAS1, OAS2, OAS3, OASL, OPRK1, PDE12,
PLA2G10, PLSCR1, PMAIP1, PQBP1, PRF1, PTPRC, PYCARD, RAB2B, RELA, RIGI, RIPK3, RNASE1, RNASE2, RNASE6, RNASEL, RNF185, RSAD2, RTP4, SAMHD1, SERINC3, SERINC5, SETD2, SHFL, SKP2, SLFN11,
SLFN13, STAT1, STAT2, STING1, TANK, TBK1, TBKBP1, TLR2, TLR3, TLR7, TLR8, TLR9, TRAF3, TRIM31, TRIM41, TRIM5, TRIM52, TRIM56, TTC4, USP27X, USP29, ZCCHC3, ZMYND11, ZNFX1

Link: http://amigo.geneontology.org/amigo/term/GO_0140546
